Organism: Homo sapiens
Source: Human Phenotype Ontology gene annotations

Genes with this phenotype in their diseases (14):
- ARX (aristaless related homeobox): corpus callosum agenesis-abnormal genitalia syndrome (OMIM:300004)
- ASXL1 (ASXL transcriptional regulator 1): Bohring-Opitz syndrome (OMIM:605039, 5/6)
- ATP6V1B2 (ATPase H+ transporting V1 subunit B2): DOORS syndrome (ORPHA:79500, occasional)
- DHCR7 (7-dehydrocholesterol reductase): Smith-Lemli-Opitz syndrome (OMIM:270400)
- DIS3L2 (DIS3 like 3'-5' exoribonuclease 2): Perlman syndrome (ORPHA:2849, frequent)
- FIG4 (FIG4 phosphoinositide 5-phosphatase): Yunis-Varon syndrome (OMIM:216340)
- GJA1 (gap junction protein alpha 1): craniometaphyseal dysplasia, autosomal recessive (OMIM:218400); oculodentodigital dysplasia (OMIM:164200); Oculodentodigital dysplasia (ORPHA:2710, frequent)
- GNS (glucosamine (N-acetyl)-6-sulfatase): mucopolysaccharidosis type 3D (OMIM:252940, 1/3)
- OFD1 (OFD1 centriole and centriolar satellite protein): Orofaciodigital syndrome type 1 (ORPHA:2750, very frequent)
- RERE (arginine-glutamic acid dipeptide repeats): neurodevelopmental disorder with or without anomalies of the brain, eye, or heart (OMIM:616975, 1/10)
- SETBP1 (SET binding protein 1): Schinzel-Giedion syndrome (ORPHA:798, occasional)
- SH3PXD2B (SH3 and PX domains 2B): Frank-Ter Haar syndrome (OMIM:249420, 9/13)
- TBC1D24 (TBC1 domain family member 24): DOORS syndrome (ORPHA:79500, occasional)
- ZC4H2 (zinc finger C4H2-type containing): Wieacker-Wolff syndrome (OMIM:314580)

Further genes annotated to more specific terms (1):
VAC14

Phenotype: Broad alveolar ridges
Identifier: HP:0000187
Synonyms: Broad alveolar margins; Widened alveolar ridges
Parent terms: is a Abnormal alveolar ridge morphology
Child terms with annotated genes: Broad secondary alveolar ridge (2)
